Organism: Mus musculus
Source: Alliance of Genome Resources curated wild-type expression (part 2 of 2)
Aspect: anatomical structure

Genes expressed here, continued:
- Maoa: (TS22, RNA in situ) PMID:14681479
- Map2k2: (TS22, RNA in situ) PMID:14681479
- Map2k3: (TS22, RNA in situ) PMID:14681479
- Map2k4: (TS22, RNA in situ) PMID:14681479
- Map3k12: (TS22, RNA in situ) PMID:14681479
- Map3k2 (mitogen-activated protein kinase kinase kinase 2): (TS22, RNA in situ) PMID:14681479
- Map3k5: (TS22, RNA in situ) PMID:14681479
- Map4k3 (mitogen-activated protein kinase kinase kinase kinase 3): (TS22, RNA in situ) PMID:14681479
- Mapk1: (TS22, RNA in situ) PMID:14681479
- Mapk3: (TS22, RNA in situ) PMID:14681479
- Mapk6: (TS22, RNA in situ) PMID:14681479
- Mapk8ip2 (mitogen-activated protein kinase 8 interacting protein 2): (TS22, RNA in situ) PMID:14681479
- Mapkbp1: (TS22, RNA in situ) PMID:14681479
- Marcksl1: (TS22, RNA in situ) PMID:14681479
- Mars1: (TS22, RNA in situ) PMID:14681479
- Mboat1: (TS22, RNA in situ) PMID:14681479
- Mboat7: (TS22, RNA in situ) PMID:14681479
- Mcm5: (TS22, RNA in situ) PMID:14681479
- Mcm7: (TS22, RNA in situ) PMID:14681479
- Mdh1: (TS22, RNA in situ) PMID:14681479
- Mdh2: (TS22, RNA in situ) PMID:14681479
- Mdk: (TS22, RNA in situ) PMID:14681479
- Me2: (TS22, RNA in situ) PMID:14681479
- Me3: (TS22, RNA in situ) PMID:14681479
- Mecp2: (TS22, RNA in situ) PMID:14681479
- Med14: (TS22, RNA in situ) PMID:14681479
- Meis2: (TS22, RNA in situ) PMID:14681479
- Melk: (TS22, RNA in situ) PMID:14681479
- Memo1: (TS22, RNA in situ) PMID:14681479
- Mgat2: (TS22, RNA in situ) PMID:14681479
- Mgat5: (TS22, RNA in situ) PMID:14681479
- Mgll: (TS22, RNA in situ) PMID:14681479
- Mgst1 (microsomal glutathione S-transferase 1): (TS22, RNA in situ) PMID:14681479
- Mgst3: (TS22, RNA in situ) PMID:14681479
- Mid2 (midline 2): (TS22, RNA in situ) PMID:14681479
- Mif: (TS22, RNA in situ) PMID:14681479
- Mir875: (TS22, RT-PCR) PMID:32188878
- Mis18a: (TS22, RNA in situ) PMID:14681479
- Mki67: (TS22, RNA in situ) PMID:14681479
- Mknk1: (TS22, RNA in situ) PMID:14681479
- Mmp15 (matrix metallopeptidase 15): (TS22, RNA in situ) PMID:14681479
- Msmo1: (TS22, RNA in situ) PMID:14681479
- Msto1 (misato 1, mitochondrial distribution and morphology regulator): (TS22, RNA in situ) PMID:14681479
- Msx2: (TS22, RNA in situ) PMID:14681479
- mt-Atp6: (TS22, RNA in situ) PMID:14681479
- mt-Co3: (TS22, RNA in situ) PMID:14681479
- Mtap: (TS22, RNA in situ) PMID:14681479
- Mtcl3: (TS22, RNA in situ) PMID:14681479
- Mtf2 (metal response element binding transcription factor 2): (TS22, RNA in situ) PMID:14681479
- Mthfd1: (TS22, RNA in situ) PMID:14681479
- Mthfd1l (methylenetetrahydrofolate dehydrogenase (NADP+ dependent) 1-like): (TS22, RNA in situ) PMID:14681479
- Mthfd2: (TS22, RNA in situ) PMID:14681479
- Mthfs: (TS22, RNA in situ) PMID:14681479
- Mthfsl: (TS22, RNA in situ) PMID:14681479
- Mtmr1: (TS22, RNA in situ) PMID:14681479
- Mtmr3: (TS22, RNA in situ) PMID:14681479
- Mtmr6: (TS22, RNA in situ) PMID:14681479
- Mtmr7: (TS22, RNA in situ) PMID:14681479
- Mtpn: (TS22, RNA in situ) PMID:14681479
- Mupc: (TS22, RNA in situ) PMID:14681479
- Mvk: (TS22, RNA in situ) PMID:14681479
- Mxd1: (TS22, RNA in situ) PMID:14681479
- Myb: (TS22, RNA in situ) PMID:14681479
- Mybbp1a (MYB binding protein (P160) 1a): (TS22, RNA in situ) PMID:14681479
- Mycn: (TS24, RNA in situ) PMID:2031852
- Mylip: (TS22, RNA in situ) PMID:14681479
- Naa20: (TS28, western) PMID:22101279
- Naa25: (TS28, western) PMID:22101279
- Naa50: (TS22, RNA in situ) PMID:14681479
- Nampt: (TS22, RNA in situ) PMID:14681479
- Nars1: (TS22, RNA in situ) PMID:14681479
- Ncf1: (TS22, RNA in situ) PMID:14681479
- Ncor1: (TS22, RNA in situ) PMID:14681479
- Ndel1: (TS22, RNA in situ) PMID:14681479
- Ndn: (TS22, RNA in situ) PMID:14681479
- Ndrg2: (TS22, RNA in situ) PMID:14681479
- Ndst1 (N-deacetylase/N-sulfotransferase (heparan glucosaminyl) 1): (TS22, RNA in situ) PMID:14681479
- Ndufa10: (TS22, RNA in situ) PMID:14681479
- Ndufa12: (TS22, RNA in situ) PMID:14681479
- Ndufab1: (TS22, RNA in situ) PMID:14681479
- Ndufb10: (TS22, RNA in situ) PMID:14681479
- Ndufb8: (TS22, RNA in situ) PMID:14681479
- Ndufs1: (TS22, RNA in situ) PMID:14681479
- Ndufs2 (NADH:ubiquinone oxidoreductase core subunit S2): (TS22, RNA in situ) PMID:14681479
- Ndufs3: (TS22, RNA in situ) PMID:14681479
- Ndufs5: (TS22, RNA in situ) PMID:14681479
- Ndufs7: (TS22, RNA in situ) PMID:14681479
- Negr1: (TS22, RNA in situ) PMID:14681479
- Nek6: (TS22, RNA in situ) PMID:14681479
- Nek7: (TS22, RNA in situ) PMID:14681479
- Neo1: (TS22, RNA in situ) PMID:14681479
- Neurog1 (neurogenin 1): (TS22, RNA in situ) PMID:14681479
- Nf2: (TS22, RNA in situ) PMID:14681479
- Nfe2l2: (TS22, RNA in situ) PMID:14681479
- Nfib: (TS22, RNA in situ) PMID:14681479
- Nfix: (TS22, RNA in situ) PMID:14681479
- Nfkb1: (TS22, RNA in situ) PMID:14681479
- Nfs1: (TS22, RNA in situ) PMID:14681479
- Ngfr (nerve growth factor receptor (TNFR superfamily, member 16)): (TS22, RNA in situ) PMID:14681479
- Nkx2-1: (TS22, RNA in situ) PMID:14681479
- Nkx2-3: (TS22, RT-PCR) PMID:30089653
- Nkx2-4: (TS22, RNA in situ) PMID:14681479
- Nme1: (TS22, RNA in situ) PMID:14681479
- Nme2: (TS22, RNA in situ) PMID:14681479
- Nme7: (TS22, RNA in situ) PMID:14681479
- Nos1: (TS22, RNA in situ) PMID:14681479
- Notch3: (TS22, RNA in situ) PMID:14681479
- Npepps: (TS22, RNA in situ) PMID:14681479
- Nr1d2: (TS22, RNA in situ) PMID:14681479
- Nr2f2: (TS22, RNA in situ) PMID:14681479
- Nr2f6: (TS22, RNA in situ) PMID:14681479
- Nr4a2: (TS22, RNA in situ) PMID:14681479
- Nrcam: (TS22, RNA in situ) PMID:14681479
- Nrip1: (TS22, RNA in situ) PMID:14681479
- Nrtn: (TS22, RNA in situ) PMID:14681479
- Nsd2: (TS22, RNA in situ) PMID:14681479
- Nsdhl: (TS22, RNA in situ) PMID:14681479
- Nsf (N-ethylmaleimide sensitive fusion protein): (TS22, RNA in situ) PMID:14681479
- Nt5c2: (TS22, RNA in situ) PMID:14681479
- Ntf3 (neurotrophin 3): (TS22, RNA in situ) PMID:14681479
- Nudc: (TS22, RNA in situ) PMID:14681479
- Nudt21: (TS22, RNA in situ) PMID:14681479
- Nudt5: (TS22, RNA in situ) PMID:14681479
- Nuf2: (TS22, RNA in situ) PMID:14681479
- Oat: (TS22, RNA in situ) PMID:14681479
- Ocln (occludin): (TS22, RNA in situ) PMID:14681479
- Odc1: (TS22, RNA in situ) PMID:14681479
- Ogdh (oxoglutarate (alpha-ketoglutarate) dehydrogenase (lipoamide)): (TS22, RNA in situ) PMID:14681479
- Ogt (O-linked N-acetylglucosamine (GlcNAc) transferase (UDP-N-acetylglucosamine:polypeptide-N-acetylglucosaminyl transferase)): (TS22, RNA in situ) PMID:14681479
- Os9: (TS22, RNA in situ) PMID:14681479
- Otx1: (TS22, RNA in situ) PMID:14681479
- Otx2 (orthodenticle homeobox 2): (TS22, RNA in situ) PMID:14681479
- P3h4: (TS22, RNA in situ) PMID:14681479
- Pafah1b1: (TS22, RNA in situ) PMID:14681479
- Pafah1b2: (TS22, RNA in situ) PMID:14681479
- Pak4: (TS22, RNA in situ) PMID:14681479
- Pank1: (TS22, RNA in situ) PMID:14681479
- Pank3: (TS22, RNA in situ) PMID:14681479
- Papola: (TS22, RNA in situ) PMID:14681479
- Parva: (TS22, RNA in situ) PMID:14681479
- Patz1: (TS22, RNA in situ) PMID:14681479
- Pax7: (TS22, RNA in situ) PMID:14681479
- Paxbp1 (PAX3 and PAX7 binding protein 1): (TS22, RNA in situ) PMID:14681479
- Pbk: (TS22, RNA in situ) PMID:14681479
- Pcbp3: (TS22, RNA in situ) PMID:14681479
- Pcdh19: (TS26, RNA in situ) PMID:16682261
- Pcdha: (TS22, RNA in situ) PMID:14681479
- Pcdhg: (TS22, RNA in situ) PMID:14681479
- Pck2: (TS22, RNA in situ) PMID:14681479
- Pcx: (TS22, RNA in situ) PMID:14681479
- Pcyox1: (TS22, RNA in situ) PMID:14681479
- Pcyt2: (TS22, RNA in situ) PMID:14681479
- Pde11a: (TS22, immunohistochemistry) PMID:33127481; (TS23, immunohistochemistry) PMID:33127481; 1 more
- Pde1a: (TS22, RNA in situ) PMID:14681479
- Pde3a (phosphodiesterase 3A, cGMP inhibited): (TS22, RNA in situ) PMID:14681479
- Pde3b: (TS22, RNA in situ) PMID:14681479
- Pde4a: (TS22, RNA in situ) PMID:14681479
- Pde4d: (TS22, RNA in situ) PMID:14681479
- Pde4dip: (TS22, RNA in situ) PMID:14681479
- Pde5a: (TS22, RNA in situ) PMID:14681479
- Pde6d: (TS22, RNA in situ) PMID:14681479
- Pde7a: (TS22, RNA in situ) PMID:14681479
- Pdgfra: (TS22, RNA in situ) PMID:14681479
- Pdhb: (TS22, RNA in situ) PMID:14681479
- Pdk1: (TS22, RNA in situ) PMID:14681479
- Pdk3: (TS22, RNA in situ) PMID:14681479
- Pds5a: (TS22, RNA in situ) PMID:14681479
- Penk: (TS22, RNA in situ) PMID:14681479
- Pex14: (TS22, RNA in situ) PMID:14681479
- Pfas: (TS22, RNA in situ) PMID:14681479
- Pfkfb2: (TS22, RNA in situ) PMID:14681479
- Pfkfb3: (TS22, RNA in situ) PMID:14681479
- Pfkl: (TS22, RNA in situ) PMID:14681479
- Pfkp: (TS22, RNA in situ) PMID:14681479
- Pgam1: (TS22, RNA in situ) PMID:14681479
- Pgam2: (TS22, RNA in situ) PMID:14681479
- Pgk1: (TS22, RNA in situ) PMID:14681479
- Pgrmc1: (TS22, RNA in situ) PMID:14681479
- Phgdh: (TS22, RNA in situ) PMID:14681479
- Phpt1: (TS22, RNA in situ) PMID:14681479
- Pi4k2a: (TS22, RNA in situ) PMID:14681479
- Pigk: (TS22, RNA in situ) PMID:14681479
- Pik3r1: (TS22, RNA in situ) PMID:14681479
- Pik3r3: (TS22, RNA in situ) PMID:14681479
- Pip5k1a: (TS22, RNA in situ) PMID:14681479
- Pip5kl1: (TS22, RNA in situ) PMID:14681479
- Pitrm1: (TS22, RNA in situ) PMID:19877269
- Pkia: (TS22, RNA in situ) PMID:14681479
- Pklr: (TS22, RNA in situ) PMID:14681479
- Pkm (pyruvate kinase, muscle): (TS22, RNA in situ) PMID:14681479
- Pla2g12a: (TS22, RNA in situ) PMID:14681479
- Pla2g2f (phospholipase A2, group IIF): (TS22, RNA in situ) PMID:14681479
- Pla2g4a: (TS22, RNA in situ) PMID:14681479
- Pla2g4e: (TS22, RNA in situ) PMID:14681479
- Pla2g7: (TS22, RNA in situ) PMID:14681479
- Plau: (TS22, RNA in situ) PMID:14681479
- Plcb1: (TS22, RNA in situ) PMID:14681479
- Plcb3: (TS22, RNA in situ) PMID:14681479
- Plcd3: (TS22, RNA in situ) PMID:14681479
- Plcg1: (TS22, RNA in situ) PMID:14681479
- Plch2: (TS22, RNA in situ) PMID:14681479
- Plcl2: (TS22, RNA in situ) PMID:14681479
- Pld1 (phospholipase D1): (TS22, RNA in situ) PMID:14681479
- Plk1: (TS22, RNA in situ) PMID:14681479
- Plk2: (TS22, RNA in situ) PMID:14681479
- Plod1: (TS22, RNA in situ) PMID:14681479
- Plod2 (procollagen lysine, 2-oxoglutarate 5-dioxygenase 2): (TS22, RNA in situ) PMID:14681479
- Plp1: (TS22, RNA in situ) PMID:14681479
- Plpp1: (TS22, RNA in situ) PMID:14681479
- Plxna3: (TS22, RNA in situ) PMID:14681479
- Plxnb1 (plexin B1): (TS22, RNA in situ) PMID:14681479
- Plxnb2: (TS22, RNA in situ) PMID:14681479
- Pmel: (TS22, RNA in situ) PMID:14681479
- Pnp: (TS22, RNA in situ) PMID:14681479
- Pnrc1: (TS22, RNA in situ) PMID:14681479
- Pofut2: (TS22, RNA in situ) PMID:14681479
- Pola2: (TS22, RNA in situ) PMID:14681479
- Pold1: (TS22, RNA in situ) PMID:14681479
- Pold3: (TS22, RNA in situ) PMID:14681479
- Pole4 (polymerase (DNA-directed), epsilon 4 (p12 subunit)): (TS22, RNA in situ) PMID:14681479
- Polr1a: (TS22, RNA in situ) PMID:14681479
- Polr1b: (TS22, RNA in situ) PMID:14681479
- Polr2a: (TS22, RNA in situ) PMID:14681479
- Polr2b: (TS22, RNA in situ) PMID:14681479
- Polr2g: (TS22, RNA in situ) PMID:14681479
- Polr2h: (TS22, RNA in situ) PMID:14681479
- Polr2i: (TS22, RNA in situ) PMID:14681479
- Polr2j: (TS22, RNA in situ) PMID:14681479
- Polr2l: (TS22, RNA in situ) PMID:14681479
- Polr3e: (TS22, RNA in situ) PMID:14681479
- Polr3f: (TS22, RNA in situ) PMID:14681479
- Polr3h: (TS22, RNA in situ) PMID:14681479
- Por: (TS22, RNA in situ) PMID:14681479
- Pou3f4: (TS22, RNA in situ) PMID:14681479
- Ppa1: (TS22, RNA in situ) PMID:14681479
- Ppox: (TS22, RNA in situ) PMID:14681479
- Ppt1: (TS22, RNA in situ) PMID:14681479
- Prc1: (TS22, RNA in situ) PMID:14681479
- Prdx1: (TS22, RNA in situ) PMID:14681479
- Prdx3: (TS22, RNA in situ) PMID:14681479
- Prim1: (TS22, RNA in situ) PMID:14681479
- Prim2: (TS22, RNA in situ) PMID:14681479
- Prkaca: (TS22, RNA in situ) PMID:14681479
- Prkar1b: (TS22, RNA in situ) PMID:14681479
- Prkcz: (TS22, RNA in situ) PMID:14681479
- Prkd3: (TS22, RNA in situ) PMID:14681479
- Prmt2: (TS22, RNA in situ) PMID:14681479
- Prpf40a: (TS22, RNA in situ) PMID:14681479
- Prrx1 (paired related homeobox 1): (TS22, RNA in situ) PMID:14681479
- Prrx2: (TS22, RNA in situ) PMID:14681479
- Psap: (TS22, RNA in situ) PMID:14681479
- Psat1: (TS22, RNA in situ) PMID:14681479
- Psmc3: (TS22, RNA in situ) PMID:14681479
- Psph (phosphoserine phosphatase): (TS22, RNA in situ) PMID:14681479
- Ptbp2 (polypyrimidine tract binding protein 2): (TS22, RNA in situ) PMID:14681479
- Ptch1: (TS23, RNA in situ) PMID:34353359
- Ptdss1: (TS22, RNA in situ) PMID:14681479
- Ptgds: (TS22, RNA in situ) PMID:14681479
- Ptges: (TS22, RNA in situ) PMID:14681479
- Ptges2: (TS22, RNA in situ) PMID:14681479
- Ptprd: (TS22, RNA in situ) PMID:14681479
- Ptpru: (TS22, RNA in situ) PMID:14681479
- Qars1 (glutaminyl-tRNA synthetase 1): (TS22, RNA in situ) PMID:14681479
- Qpct: (TS22, RNA in situ) PMID:14681479
- Rad21: (TS22, RNA in situ) PMID:14681479
- Rad54b: (TS22, RNA in situ) PMID:14681479
- Rara: (TS22, RNA in situ) PMID:14681479
- Rars1: (TS22, RNA in situ) PMID:14681479
- Rbm4: (TS22, RNA in situ) PMID:14681479
- Rcan1: (TS22, RNA in situ) PMID:14681479
- Reln: (TS22, RNA in situ) PMID:14681479
- Rfx7: (TS22, RNA in situ) PMID:14681479
- Rnaset2a: (TS22, RNA in situ) PMID:14681479
- Rnaset2b: (TS22, RNA in situ) PMID:14681479
- Rnf11: (TS22, RNA in situ) PMID:14681479
- Rnf149: (TS22, RNA in situ) PMID:14681479
- Rora: (TS22, RNA in situ) PMID:14681479
- Rpe: (TS22, RNA in situ) PMID:14681479
- Rpn1: (TS22, RNA in situ) PMID:14681479
- Rpn2: (TS22, RNA in situ) PMID:14681479
- Rpp14: (TS22, RNA in situ) PMID:14681479
- Rpp25: (TS22, RNA in situ) PMID:14681479
- Rrm1: (TS22, RNA in situ) PMID:14681479
- Rrm2: (TS22, RNA in situ) PMID:14681479
- Rrm2b: (TS22, RNA in situ) PMID:14681479
- Rtn2: (TS22, RNA in situ) PMID:14681479
- Rufy3: (TS28, RNA in situ) PMID:15226823
- Runx1: (TS22, RNA in situ) PMID:14681479
- Runx1t1: (TS22, RNA in situ) PMID:14681479
- Runx2: (TS22, RNA in situ) PMID:14681479
- Runx3: (TS22, RNA in situ) PMID:14681479
- Rxrg: (TS22, RNA in situ) PMID:14681479
- Ryk (receptor-like tyrosine kinase): (TS22, RNA in situ) PMID:14681479
- S100a10: (TS22, RNA in situ) PMID:14681479
- S100b: (TS22, RNA in situ) PMID:14681479
- Sars2: (TS22, RNA in situ) PMID:14681479
- Sat1: (TS22, RNA in situ) PMID:14681479
- Satb1: (TS22, RNA in situ) PMID:14681479
- Sbk1: (TS22, RNA in situ) PMID:14681479
- Scaf4: (TS22, RNA in situ) PMID:14681479
- Scd1: (TS22, RNA in situ) PMID:14681479
- Scd2: (TS22, RNA in situ) PMID:14681479
- Sdha (succinate dehydrogenase complex, subunit A, flavoprotein (Fp)): (TS22, RNA in situ) PMID:14681479
- Sdhb: (TS22, RNA in situ) PMID:14681479
- Sdhc: (TS22, RNA in situ) PMID:14681479
- Sdhd: (TS22, RNA in situ) PMID:14681479
- Sec11a: (TS22, RNA in situ) PMID:14681479
- Sem1: (TS22, RNA in situ) PMID:14681479
- Sema3a (sema domain, immunoglobulin domain (Ig), short basic domain, secreted, (semaphorin) 3A): (TS22, RNA in situ) PMID:14681479
- Sema3c: (TS22, RNA in situ) PMID:14681479
- Sema5a: (TS22, RNA in situ) PMID:14681479
- Sephs2: (TS22, RNA in situ) PMID:14681479
- Septin5: (TS22, RNA in situ) PMID:14681479
- Septin7: (TS22, RNA in situ) PMID:14681479
- Serpinf1: (TS22, RNA in situ) PMID:14681479
- Setd1a: (TS22, RNA in situ) PMID:14681479
- Setd5: (TS22, RNA in situ) PMID:14681479
- Setd7: (TS22, RNA in situ) PMID:14681479
- Setmar: (TS22, RNA in situ) PMID:14681479
- Sfn (stratifin): (TS22, RNA in situ) PMID:14681479
- Sgk3: (TS22, RNA in situ) PMID:14681479
- Shh: (TS22, RNA in situ) PMID:8579575; (TS22, RNA in situ) PMID:14681479; 1 more
- Siah1b: (TS22, RNA in situ) PMID:14681479
- Sik1: (TS22, RNA in situ) PMID:14681479
- Six5 (sine oculis-related homeobox 5): (TS22, RNA in situ) PMID:14681479
- Slc13a1: (TS22, RNA in situ) PMID:14681479
- Slc16a1: (TS22, RNA in situ) PMID:14681479
- Slc16a6: (TS22, RNA in situ) PMID:14681479
- Slc19a1 (solute carrier family 19 (folate transporter), member 1): (TS22, RNA in situ) PMID:14681479
- Slc22a17: (TS22, RNA in situ) PMID:14681479
- Slc25a3 (solute carrier family 25 (mitochondrial carrier, phosphate carrier), member 3): (TS22, RNA in situ) PMID:14681479
- Slc26a7: (TS22, RNA in situ) PMID:14681479
- Slc27a1: (TS22, RNA in situ) PMID:14681479
- Slc27a3: (TS22, RNA in situ) PMID:14681479
- Slc27a6: (TS22, RNA in situ) PMID:14681479
- Slc30a1: (TS22, RNA in situ) PMID:14681479
- Slc38a10: (TS22, RNA in situ) PMID:14681479
- Slc38a7: (TS22, RNA in situ) PMID:14681479
- Slc39a1: (TS22, RNA in situ) PMID:14681479
- Slc39a4: (TS22, RNA in situ) PMID:14681479
- Slc5a3 (solute carrier family 5 (inositol transporters), member 3): (TS22, RNA in situ) PMID:14681479
- Slco2a1: (TS22, RNA in situ) PMID:14681479
- Slco4c1: (TS22, RNA in situ) PMID:14681479
- Slit2: (TS22, RNA in situ) PMID:14681479
- Smad1: (TS22, RNA in situ) PMID:14681479
- Smad5: (TS22, RNA in situ) PMID:14681479
- Smarca4: (TS22, RNA in situ) PMID:14681479
- Smc1a: (TS22, RNA in situ) PMID:14681479
- Smc2: (TS22, RNA in situ) PMID:14681479
- Smc3: (TS22, RNA in situ) PMID:14681479
- Smc4 (structural maintenance of chromosomes 4): (TS22, RNA in situ) PMID:14681479
- Smim11: (TS22, RNA in situ) PMID:14681479
- Smpd1 (sphingomyelin phosphodiesterase 1, acid lysosomal): (TS22, RNA in situ) PMID:14681479
- Smpx: (TS22, RNA in situ) PMID:14681479
- Snw1: (TS22, RNA in situ) PMID:14681479
- Sod1: (TS22, RNA in situ) PMID:14681479
- Son (Son DNA binding protein): (TS22, RNA in situ) PMID:14681479
- Sox11: (TS22, RNA in situ) PMID:14681479
- Sox2: (TS22, RNA in situ) PMID:14681479
- Sox4: (TS22, RNA in situ) PMID:14681479
- Sox5 (SRY (sex determining region Y)-box 5): (TS22, RNA in situ) PMID:14681479
- Sox9: (TS22, RNA in situ) PMID:14681479
- Spag5: (TS22, RNA in situ) PMID:14681479
- Spast: (TS22, RNA in situ) PMID:14681479
- Spcs1: (TS22, RNA in situ) PMID:14681479
- Spcs2 (signal peptidase complex subunit 2 homolog (S. cerevisiae)): (TS22, RNA in situ) PMID:14681479
- Spdef: (TS22, RNA in situ) PMID:14681479
- Sphk2: (TS22, RNA in situ) PMID:14681479
- Sprr1a (small proline-rich protein 1A): (TS22, RNA in situ) PMID:14681479
- Sptlc2: (TS22, RNA in situ) PMID:14681479
- Sptlc3: (TS22, RNA in situ) PMID:14681479
- Srebf1: (TS22, RNA in situ) PMID:14681479
- Srgap3: (TS22, RNA in situ) PMID:14681479
- Srm: (TS22, RNA in situ) PMID:14681479
- Srpk1 (serine/arginine-rich protein specific kinase 1): (TS22, RNA in situ) PMID:14681479
- St3gal1: (TS22, RNA in situ) PMID:14681479
- St3gal4: (TS22, RNA in situ) PMID:14681479
- St6gal1: (TS22, RNA in situ) PMID:14681479
- St6galnac4: (TS22, RNA in situ) PMID:14681479
- Stag1: (TS22, RNA in situ) PMID:14681479
- Stil: (TS22, RNA in situ) PMID:14681479
- Stk25: (TS22, RNA in situ) PMID:14681479
- Stk26: (TS22, RNA in situ) PMID:14681479
- Stk38: (TS22, RNA in situ) PMID:14681479
- Stmn3: (TS22, RNA in situ) PMID:14681479
- Sucla2: (TS22, RNA in situ) PMID:14681479
- Suclg1: (TS22, RNA in situ) PMID:14681479
- Suclg2: (TS22, RNA in situ) PMID:14681479
- Sult2b1: (TS22, RNA in situ) PMID:14681479
- Suox: (TS22, RNA in situ) PMID:14681479
- Supt16: (TS22, RNA in situ) PMID:14681479
- Suv39h1: (TS22, RNA in situ) PMID:14681479
- Suv39h2: (TS22, RNA in situ) PMID:14681479
- Syncrip: (TS22, RNA in situ) PMID:14681479
- Syne2 (spectrin repeat containing, nuclear envelope 2): (TS22, RNA in situ) PMID:14681479
- Syt11: (TS22, RNA in situ) PMID:14681479
- Syt13 (synaptotagmin XIII): (TS22, RNA in situ) PMID:14681479
- Syt2: (TS22, RNA in situ) PMID:14681479
- Syt7: (TS22, RNA in situ) PMID:14681479
- Tab2: (TS22, RNA in situ) PMID:14681479
- Taf1d: (TS22, RNA in situ) PMID:14681479
- Tars1: (TS22, RNA in situ) PMID:14681479
- Tbk1: (TS22, RNA in situ) PMID:14681479
- Tcf12: (TS22, RNA in situ) PMID:14681479
- Tcf4: (TS22, RNA in situ) PMID:14681479
- Tcf7: (TS22, RNA in situ) PMID:14681479
- Tcf7l2: (TS22, RNA in situ) PMID:14681479
- Tecr: (TS22, RNA in situ) PMID:14681479
- Tenm1: (TS22, RNA in situ) PMID:14681479
- Tenm2 (teneurin transmembrane protein 2): (TS22, RNA in situ) PMID:14681479
- Tesk2: (TS22, RNA in situ) PMID:14681479
- Tgds: (TS22, RNA in situ) PMID:14681479
- Tgfbr1: (TS22, RNA in situ) PMID:14681479
- Tgif2 (TGFB-induced factor homeobox 2): (TS22, RNA in situ) PMID:14681479
- Tkt: (TS22, RNA in situ) PMID:14681479
- Tle1: (TS22, RNA in situ) PMID:14681479
- Tle2: (TS22, RNA in situ) PMID:14681479
- Tle3: (TS22, RNA in situ) PMID:14681479
- Tmeff1: (TS22, RNA in situ) PMID:14681479
- Tmem131l: (TS22, RNA in situ) PMID:14681479
- Tmem176b: (TS22, RNA in situ) PMID:14681479
- Tmem50b: (TS22, RNA in situ) PMID:14681479
- Tmod3: (TS22, RNA in situ) PMID:14681479
- Tmpo: (TS22, RNA in situ) PMID:14681479
- Tnni3: (TS22, RNA in situ) PMID:14681479
- Tnrc6a: (TS22, RNA in situ) PMID:14681479
- Tomm70a: (TS22, RNA in situ) PMID:14681479
- Top2a: (TS22, RNA in situ) PMID:14681479
- Tpi1: (TS22, RNA in situ) PMID:14681479
- Traf4 (TNF receptor associated factor 4): (TS22, RNA in situ) PMID:14681479
- Trappc10: (TS22, RNA in situ) PMID:14681479
- Trib2 (tribbles pseudokinase 2): (TS22, RNA in situ) PMID:14681479
- Trim25: (TS22, RNA in situ) PMID:14681479
- Trip13: (TS22, RNA in situ) PMID:14681479
- Trit1: (TS22, RNA in situ) PMID:14681479
- Trp53bp2: (TS22, RNA in situ) PMID:14681479
- Trp53inp1: (TS22, RNA in situ) PMID:14681479
- Tsc22d1: (TS22, RNA in situ) PMID:14681479
- Tspo: (TS22, RNA in situ) PMID:14681479
- Ttc3: (TS22, RNA in situ) PMID:14681479
- Tubb4a (tubulin, beta 4A class IVA): (TS22, RNA in situ) PMID:14681479
- Twf1: (TS22, RNA in situ) PMID:14681479
- Txnip: (TS22, RNA in situ) PMID:14681479
- Txnrd1: (TS22, RNA in situ) PMID:14681479
- Tyms: (TS22, RNA in situ) PMID:14681479
- Ube2g2: (TS22, RNA in situ) PMID:14681479
- Ube2k: (TS22, RNA in situ) PMID:14681479
- Ube3b: (TS22, RNA in situ) PMID:14681479
- Ube3c: (TS22, RNA in situ) PMID:14681479
- Ube4b: (TS22, RNA in situ) PMID:14681479
- Ubr4: (TS22, RNA in situ) PMID:14681479
- Uchl1: (TS22, RNA in situ) PMID:14681479
- Uck2: (TS22, RNA in situ) PMID:14681479
- Ucp2: (TS22, RNA in situ) PMID:14681479
- Ugdh (UDP-glucose dehydrogenase): (TS22, RNA in situ) PMID:14681479
- Ugt1a10: (TS22, RNA in situ) PMID:14681479
- Ugt1a6a: (TS22, RNA in situ) PMID:14681479
- Ugt1a6b: (TS22, RNA in situ) PMID:14681479
- Uox: (TS22, RNA in situ) PMID:14681479
- Uqcr10 (ubiquinol-cytochrome c reductase, complex III subunit X): (TS22, RNA in situ) PMID:14681479
- Uqcr11: (TS22, RNA in situ) PMID:14681479
- Uqcrb: (TS22, RNA in situ) PMID:14681479
- Uqcrc1: (TS22, RNA in situ) PMID:14681479
- Uqcrc2: (TS22, RNA in situ) PMID:14681479
- Uqcrh: (TS22, RNA in situ) PMID:14681479
- Uqcrq: (TS22, RNA in situ) PMID:14681479
- Urod: (TS22, RNA in situ) PMID:14681479
- Usp16: (TS22, RNA in situ) PMID:14681479
- Vdac2: (TS22, RNA in situ) PMID:14681479
- Vdr: (TS22, RNA in situ) PMID:14681479
- Vim (vimentin): (TS22, RNA in situ) PMID:14681479
- Wif1: (TS22, RNA in situ) PMID:14681479
- Wnk1: (TS22, RNA in situ) PMID:14681479
- Wnt10a: (TS22, RNA in situ) PMID:14681479
- Wnt10b: (TS22, RNA in situ) PMID:14681479
- Wnt11: (TS22, RNA in situ) PMID:14681479
- Wnt4: (TS22, RNA in situ) PMID:14681479
- Wnt6: (TS22, RNA in situ) PMID:14681479
- Wnt8a: (TS22, RNA in situ) PMID:14681479
- Xpo1: (TS22, RNA in situ) PMID:14681479
- Xylt2: (TS22, RNA in situ) PMID:14681479
- Yars1: (TS22, RNA in situ) PMID:14681479
- Yars2: (TS22, RNA in situ) PMID:14681479
- Ywhae: (TS22, RNA in situ) PMID:14681479
- Ywhag: (TS22, RNA in situ) PMID:14681479
- Ywhah: (TS22, RNA in situ) PMID:14681479
- Zeb2: (TS22, RNA in situ) PMID:14681479
- Zfand5: (TS22, RNA in situ) PMID:14681479
- Zfp423: (TS22, RNA in situ) PMID:14681479
- Zfp503: (TS22, RNA in situ) PMID:14681479
- Zhx3: (TS22, RNA in situ) PMID:14681479

Further genes annotated to more specific terms (13):
- Krtap11-1 (keratin associated protein 11-1)
- Krt31 (keratin 31)
- Sox21 (SRY (sex determining region Y)-box 21)
- Krt82 (keratin 82)
- Myc (Myc proto-oncogene, bHLH transcription factor)
- Krt33b (keratin 33B)
- Foxn1 (forkhead box N1)
- Adamts17 (ADAM metallopeptidase with thrombospondin type 1 motif 17)
- Gsdma3 (gasdermin A3)
- Krt86 (keratin 86)
- Tchh (trichohyalin)
- Wls (wntless WNT ligand secretion mediator)
- Scube3 (signal peptide, CUB domain, EGF-like 3)

Structure: hair
Identifier: EMAPA:18769
Parent terms: part of skin
Child terms with annotated genes: vibrissa hair (4); hair cortex (5); hair cuticle (4); hair medulla (2); hair shaft (7); eyelash (1)
